# WNK1 (WNK lysine deficient protein kinase 1)

Organism: Homo sapiens
Source: KEA3, STRING library
Content: functional partners from STRING

Associated proteins (541):
A1BG-AS1 AAK1 AAMP ABCC9 ABHD12 ABHD12B ACE ACOD1 ADCK1 ADCY10 ADD1 ADRB1 ADRB2 ADRB3 AGFG2 AGT AGTR1 AGTR2 AHCYL1 AKAP9 AKR1E2 AKT1 AKT1S1 ALB ANKRD30A
ANKRD6 ANO2 AOC3 AP3B1 AQP2 AQP4 AQP8 ARFGAP2 ARFGAP3 ARHGEF1 ARHGEF10 ARHGEF16 ARHGEF17 ARL1 ATP11A ATP12A ATP1A1 ATP1A2 ATP1A4 ATP1B1 ATP2B1 ATP4A ATP6V1C1 ATP6V1C2 AVP
B4GALNT3 BAG3 BCHE BCL9 BDNF BIRC6 BSCL2 BSND CA14 CA2 CA9 CAB39 CADM2 CASP3 CASR CCDC6 CCDC77 CCT5 CDAN1 CDC42 CDH1 CDH11 CDH17 CDH23 CDH3
CDH5 CDH8 CELF4 CFAP74 CFTR CGRRF1 CHSY3 CIAO2B CIZ1 CKAP4 CLCNKA CLCNKB CLDN14 CLDN16 CLDN19 CLDN4 CLDN7 CLDN8 CLPP CLTB CLTC CNTN6 CNTNAP5 COG2 COL28A1
COL3A1 COMMD7 CORIN CPA1 CPAP CPXCR1 CREB1 CTBP1 CTPS2 CUL3 CYP11B1 CYP11B2 CYP17A1 DDB1 DDX27 DDX3X DHDDS DHX9 DLD DNAJB2 DNAJC6 DNM2 DST DTX1 DUSP23
DVL1 DVL2 DVL3 DYNC1H1 DYNC2H1 DYNC2I1 DYNC2I2 E2F3 EGF EGR4 EHBP1L1 EIF3K EIF6 ELAPOR2 ELN ELOA ELP1 EPB41L1 EPB41L2 EPHA10 EPHB2 EPS15 ERC1 ESS2 EXOC4
FA2H FAM89B FBXW2 FCHO1 FCHO2 FGD1 FGD3 FGD4 FHDC1 FHL5 FIBP FLT4 FMO1 FMO2 FMO3 FMO4 FMO5 FMO6P FMR1 FZD1 FZD10 FZD2 FZD4 FZD5 FZD6
FZD7 FZD8 FZD9 GABRA1 GAK GAPDH GAS1 GATA1 GATA2 GATA3 GATA4 GATA5 GATA6 GCN1 GDAP1 GDPD4 GGT5 GIMAP5 GLIS2 GLRA4 GLRB GNB3 GORASP2 GPHN GPSM2
GPX4 GREM2 GRK4 GRM1 GTF2E1 GTSE1 GUCA2A GYG1 HAO2 HASPIN HCK HCN3 HDAC3 HECTD1 HMBS HNRNPC HNRNPD HOMEZ HSD11B2 HSD17B6 HSPA4 HSPB1 HSPB2 HSPB3 HSPD1
IDNK IGF1 IGFBP1 IGHMBP2 IL6 INF2 INS IPMK IQSEC3 IRGQ ITFG2 ITM2C ITPKB ITPKC ITPR2 ITSN1 ITSN2 JUN KARS1 KCNJ1 KCNJ10 KCNJ16 KCNJ2 KCNJ3 KCNJ5
KCNJ8 KCNMA1 KDM5A KIAA1217 KIF1A KIF1B KLHL1 KLHL2 KLHL3 KLHL31 KLHL7 KMT2C KNDC1 LARP1 LARP6 LARS1 LEF1 LHFPL3 LHFPL5 LHX6 LHX8 LINGO1 LITAF LMO7 LRCH3
LRSAM1 LRTM2 LYG2 MACF1 MAP2K1 MAP3K15 MAP3K2 MAP3K3 MAP4 MAPK3 MAPK7 MAPT MBP MCF2 MDM4 ME2 MECR MED28 MED4 MED6 MED7 METTL6 MFN2 MGAM MGARP
MRFAP1 MRPL40 MSRA MT-CO3 MTMR10 MTMR2 MTOR MYC MYD88 MYO19 MYO1E MYRF MYT1 N4BP1 NAA50 NAGA NDRG1 NDRG2 NEDD4 NEDD4L NFAT5 NGF NHERF2 NINJ2 NINL
NOTCH1 NPPA NPR1 NR3C1 NR3C2 NTRK1 NUP54 OCLM OFCC1 OSBPL11 OSR1 OXR1 OXSR1 P2RX4 P4HA2 PAH PAPLN PBLD PCMTD1 PDSS1 PDSS2 PFKP PHC2 PHEX PHF12
PICALM PIK3C3 PIP4K2B PKP4 PLEC PLEK PLEKHA6 PLIN1 PLSCR4 PLSCR5 PPM1J PPP1CA PPP1R12A PPP1R8 PRAF2 PSD3 PSME4 PTGER2 PTP4A1 PTPRT RAB26 RAB37 RAC2 RACK1 RBX1
REN RESF1 RETREG1 REXO4 RHOA RIBC2 RIN3 RIPOR2 RIT1 RIT2 RMND5A RNF26 RP1L1 RPL32 RPS27A RPS6KA1 RPS6KA2 RTN4 RTN4R RWDD2A SBF1 SBF2 SCN9A SCNN1A SCNN1B
SCNN1D SCNN1G SEPHS1 SGK1 SGK2 SGK3 SH3GL1 SH3RF1 SH3TC2 SHISA2 SLC12A1 SLC12A2 SLC12A3 SLC12A4 SLC12A5 SLC12A6 SLC12A7 SLC12A8 SLC15A1 SLC15A2 SLC22A13 SLC26A1 SLC26A10P SLC26A11 SLC26A2
SLC26A3 SLC26A4 SLC26A5 SLC26A6 SLC26A9 SLC30A7 SLC35F3 SLC4A1 SLC4A4 SLC4A8 SLC7A3 SLC9A1 SLC9A3 SMYD3 SPEN SPG7 SPMAP2 SPTLC1 SPTLC2 SPTSSA SPTSSB ST20-MTHFS STAT2 STAT5A STAT5B
STAT6 STK24 STK35 STK39 STRADA STRADB STXBP3 STYK1 SUGT1 SULT2B1 SYNPO2 SYT1 SYT10 SYT2 SYT6 SYT9 TBC1D4 TBC1D9 TBCE TECPR2 TJP1 TLN2 TMEM123 TNS1 TP53
TP53RK TPK1 TPST1 TRIB1 TRIB2 TRIB3 TRIP12 TRPM6 TRPM7 TRPS1 TRPV4 TRPV5 TRPV6 TSBP1 TSC22D3 TSEN15 TSEN2 TSEN34 TSPAN4 TTC39C TUFT1 TUSC3 TXN2 UBA1 UBA52
UBAP2L UBB UBC UBE2D2 UBE2D3 UBE2K UBE2S UBR4 ULK4 UPF2 UQCC5 USP2 USP39 UVRAG VCL VPS25 VRK3 WASL WDR31 WDTC1 WNK2 WNK3 WNK4 WWTR1 XPA
XPO4 YEATS4 YLPM1 YWHAG YWHAQ ZBTB25 ZCCHC24 ZDHHC12 ZFHX4 ZGLP1 ZMYND8 ZNF419 ZNF446 ZNF492 ZNF500 ZNF804B
